Organism: Mus musculus
Source: miEAA, GO Annotations indirect mature

microRNAs (70):
mmu-let-7b-5p, mmu-miR-1193-3p, mmu-miR-1195, mmu-miR-1199-5p, mmu-miR-125a-5p, mmu-miR-125b-5p, mmu-miR-1264-3p, mmu-miR-132-3p, mmu-miR-139-5p, mmu-miR-145a-5p, mmu-miR-149-5p, mmu-miR-15a-5p, mmu-miR-1843a-5p, mmu-miR-1958, mmu-miR-1967, mmu-miR-20a-5p, mmu-miR-212-3p, mmu-miR-216c-5p, mmu-miR-223-3p, mmu-miR-26a-5p, mmu-miR-301b-3p, mmu-miR-3059-5p, mmu-miR-3069-5p, mmu-miR-3082-5p, mmu-miR-3089-5p,
mmu-miR-3110-5p, mmu-miR-324-3p, mmu-miR-329-3p, mmu-miR-340-5p, mmu-miR-342-3p, mmu-miR-344-3p, mmu-miR-344c-3p, mmu-miR-346-5p, mmu-miR-3473c, mmu-miR-34a-5p, mmu-miR-34b-5p, mmu-miR-351-5p, mmu-miR-3569-3p, mmu-miR-362-3p, mmu-miR-362-5p, mmu-miR-363-5p, mmu-miR-377-3p, mmu-miR-421-3p, mmu-miR-425-5p, mmu-miR-448-5p, mmu-miR-452-3p, mmu-miR-466f-3p, mmu-miR-466q, mmu-miR-467f, mmu-miR-499-3p,
mmu-miR-505-3p, mmu-miR-5099, mmu-miR-5125, mmu-miR-5134-5p, mmu-miR-5135, mmu-miR-665-3p, mmu-miR-669a-3-3p, mmu-miR-669a-3p, mmu-miR-669c-3p, mmu-miR-669o-3p, mmu-miR-672-3p, mmu-miR-683, mmu-miR-692, mmu-miR-709, mmu-miR-717, mmu-miR-759, mmu-miR-804, mmu-miR-876-5p, mmu-miR-883a-3p, mmu-miR-883b-3p

microRNA set: autophagosome membrane (GO:0000421)
